MET promotes cell motility
Rattus norvegicus, Reactome, Enrichment Map gene sets

Identifier: R-RNO-8875878.1
Note: members projected from human orthologs

Genes (20):
Grb2, Rap1b, Megf6, Tns4, Itga2, Src, Itga3, Crkl, Itgb1, Dock7, Rapgef1, Gab1, Crk, Met, Tns3, Lama4, Hgf, Ptk2, Rap1a, Rac1
